Transcription factor: SOX7 (SRY-box transcription factor 7)
Species: Homo sapiens
Database: ChEA3 tissue library, lung
Content: genes co-expressed with the factor in samples of this tissue

Co-expressed genes (300):
BCL6B, ERG, CDH5, LRRC32, CYYR1, CD93, EPAS1, ROBO4, RASIP1, MMRN2, PCDH12, FAM107A, SOCS3, TEK, SOX17, EDNRB, LYVE1, TIMP3, FGD5, EFCC1, CD34, ABI3BP, RHOJ, PTPRB, LDB2,
CX3CL1, ARHGEF15, VEGFD, ADAMTS4, ADCY4, SOCS2, HSPA12B, ACE, CLEC14A, NOTCH4, SLCO2A1, THBD, LMCD1, FLT1, CALCRL, AOC3, ICAM1, ACVRL1, PRX, RXFP1, DIPK2B, TBX4, RAMP2, ADGRL4, IL6,
SPARCL1, GIMAP8, CLEC1A, S1PR1, IL33, SCN4B, SEMA3G, KDR, TNS1, SCARF1, SHANK3, HEYL, A2M, CHRDL1, ARAP3, FHL1, PCDH17, DKK2, DOCK6, SHROOM4, GJA4, JAM2, CLIC5, DLL4, SELENOP,
ABCA8, SH3BP5, PODXL, CA4, GRIA1, ADH1B, RIPOR1, SASH1, IL1R1, CCDC85A, COL6A6, ETS2, FHL5, ZFP36, AQP1, SYNPO, ECM2, PRELP, HSPB8, CASKIN2, CLEC3B, LMO2, DEPP1, KL, AFAP1L1,
NPNT, NOSTRIN, PCDHB4, C1QTNF7, SEMA6A, FMO2, CYBRD1, C1orf115, PALM2AKAP2, NPR1, STXBP6, MYADM, DLC1, LTBP4, ARHGAP31, EMP1, EMCN, PDLIM3, EMP2, QKI, KLF9, RAPGEF4, ENPP2, TMEM100, HEG1,
CGNL1, TSPAN12, MGAT3, SLIT3, MEF2A, TNXB, LEPR, VWF, SLC6A4, RAI2, SLC25A25, KLF10, GPC3, RND1, KANK3, EXOC3L1, APOLD1, SH3D19, ADARB1, CBX7, KCNK3, GDF10, LHFPL6, MAMDC2, ADAMTS8,
ADAMTS1, ITM2B, EOGT, BMP5, SNX1, PALD1, BTNL9, IL4R, C1QTNF5, PTPN21, CCL14, SOX18, PRKCE, MGP, MAOB, VIPR1, MROH5, FAM13C, BHLHE40, CSF1, PAPSS2, LCN6, DACH1, RAB11FIP1, SERPINB1,
GALNT18, CLIC2, CTSO, SELE, NKD1, CRISPLD2, SFTPA1, LIMS2, ETS1, OTUD1, OR2S1P, RBMS2, KCTD12, APOL3, OR5AK4P, ADAMTS7P3, PREX2, KCNA5, SLC39A8, NR4A1, SWAP70, TACC1, PLPP3, ZNF423, STX12,
ACTN2, TNS2, EGFL6, PLEKHG1, ARGLU1, SFTPA2, C11orf96, RP5-1052I5.2, PDZD2, HECW2, ACKR1, BMP2, COL6A5, RAP1A, SIK2, NXPH3, RTKN2, RASL12, HBEGF, LIMCH1, RGS5, TLNRD1, SLIT2, PLA1A, EDNRA,
LGI4, TGFBR2, SCN7A, ADGRL2, RBMS1, MTARC2, AQP4, DPT, ITGA8, DISP1, CALCOCO1, IL33R, GRK5, ADGRF5, RERG, IGSF10, SGCG, BMPR2, KANK2, ADAMTSL2, CAB39L, HLX, LAPTM4A, CDO1, SHE,
CLDN5, ALKAL2, AGER, ANKRD29, WWC2, HIGD1B, HLA-E, STEAP4, GPR4, SORBS1, GIPC2, TAMALIN, DOCK4, SUSD6, FLT4, NHSL1, ARRB1, PMP22, GPIHBP1, KLF4, LRCH1, SFTPC, ANOS1, C7, RP11-718M20.5,
EFNB2, PIK3C2B, ARHGEF26, UBL3, TRPC6, SLC5A4, MSR1, ENTREP1, FCN3, RAPGEF5, PDGFB, EGFL7, PLXNA2, APLP2, PDPN, TBC1D9, FOSL2, SLFN11, EGR1, MYH11, CIRBP, CD302, RAMP3, PTH1R, GATA6
